# regulation of female receptivity (GO:0045924)

Organism: Drosophila melanogaster
Source: FlyEnrichr library GO Biological Process GeneRIF Predicted zscore
Set type: genes predicted for the term from their co-expression with genes already linked to it

Genes (62):
- bab2 (bric a brac 2)
- beta-Spec (beta Spectrin)
- Ca-alpha1D (Ca[2+]-channel protein alpha[[1]] subunit D)
- Calx (Na/Ca-exchange protein)
- CanA1 (Calcineurin A1)
- CG17919 (uncharacterized protein)
- cpo (couch potato)
- csw (corkscrew)
- dnr1 (defense repressor 1)
- dsx (doublesex)
- EndoA (Endophilin A)
- Fife (fife)
- Ggamma1 (G protein gamma subunit 1)
- GluClalpha (Glutamate-gated chloride channel subunit alpha)
- GluRIIB (Glutamate receptor IIB)
- Gmap (Golgi microtubule-associated protein)
- Gr22e (Gustatory receptor 22e)
- hth (homothorax)
- if (inflated)
- Ilp5 (Insulin-like peptide 5)
- Ir25a (Ionotropic receptor 25a)
- Ir76b (Ionotropic receptor 76b)
- Ir84a (Ionotropic receptor 84a)
- Khc-73 (Kinesin heavy chain 73)
- lap (like-AP180)
- Letm1 (Leucine zipper and EF-hand containing transmembrane protein 1)
- Mhcl (Myosin heavy chain-like)
- mirr (mirror)
- na (narrow abdomen)
- NaCP60E (Na channel protein 60E)
- Nmdar1 (NMDA receptor 1)
- Or42b (Odorant receptor 42b)
- Or47b (Odorant receptor 47b)
- Or65a (Odorant receptor 65a)
- Or83c (Odorant receptor 83c)
- Or92a (Odorant receptor 92a)
- Orco (Odorant receptor co-receptor)
- Pde6 (Phosphodiesterase 6)
- ps (pasilla)
- pyd (polychaetoid)
- qvr (quiver)
- rgn (regeneration)
- RhoGAP100F (Rho GTPase activating protein at 100F)
- sdt (stardust)
- SerT (Serotonin transporter)
- sgg (shaggy)
- sick (sickie)
- siz (schizo)
- sky (skywalker)
- slo (slowpoke)
- Snmp1 (Sensory neuron membrane protein 1)
- Sp1 (Sp1)
- ss (spineless)
- syd (sunday driver)
- Treh (Trehalase)
- tutl (turtle)
- unc79 (uncoordinated 79)
- unc80 (uncoordinated 80)
- vn (vein)
- Wnt4 (Wnt oncogene analog 4)
- Wnt6 (Wnt oncogene analog 6)
- wrapper (wrapper)
